Cell type: Dendritic cells, Kidney
Species: Mus musculus
Database: singleCellBase
Subtypes: CDC1; CDC2; Conventional dendritic cells; DC 11b+; DC 11b-
Papers: Only Hyperuricemia with Crystalluria, but not Asymptomatic Hyperuricemia, Drives Progression of Chronic Kidney Disease | Single-Cell RNA Sequencing Identifies Candidate Renal Resident Macrophage Gene Expression Signatures across Species | Single cell transcriptomics of Mouse kidney transplants reveals a myeloid cell pathway for transplant rejection | The Nuclear Receptor ESRRA Protects from Kidney Disease by Coupling Metabolism and Differentiation
Tissue: Kidney

Markers, PMID 32938648 (4):
Ptprc Ppt1 Cx3cr1 Adgre1

Markers, PMID 32938648 (4):
- Sirpa (signal-regulatory protein alpha)
- Ptprc (protein tyrosine phosphatase receptor type C)
- Adgre1 (adhesion G protein-coupled receptor E1)
- Cx3cr1 (C-X3-C motif chemokine receptor 1)

Markers, PMID 30948627 (2):
- Snx22 (sorting nexin 22)
- Batf3 (basic leucine zipper transcription factor, ATF-like 3)

Markers, PMID 30948627 (2):
- Snx22 (sorting nexin 22)
- Batf3 (basic leucine zipper transcription factor, ATF-like 3)

Markers, PMID 32970632 (3):
- Cst3 (cystatin C)
- H2-Aa (histocompatibility 2, class II antigen A, alpha)
- Lso1

Markers, PMID 33301705 (2):
Itgam, Cd209a

Markers, PMID 33301705 (2):
- Cd24a (CD24a antigen)
- Clec9a (C-type lectin domain family 9, member a)
